# protein-DNA complex assembly

Organism: Homo sapiens
Source: miEAA, miRPathDB GO Biological process mature

microRNAs (18):
- hsa-miR-146a-3p
- hsa-miR-4766-5p
- hsa-miR-100-5p
- hsa-let-7a-2-3p
- hsa-miR-6839-3p
- hsa-miR-8057
- hsa-let-7g-3p
- hsa-miR-1276
- hsa-miR-5693
- hsa-miR-34a-5p
- hsa-miR-652-3p
- hsa-miR-21-5p
- hsa-miR-193b-3p
- hsa-miR-3940-5p
- hsa-miR-615-3p
- hsa-miR-760
- hsa-miR-4507
- hsa-miR-6822-3p
